# vitamin-K-epoxide reductase (warfarin-sensitive) activity

Organism: Danio rerio
Source: Gene Ontology annotations
Aspect: molecular function
Evidence codes: IBA biological aspect of ancestor; IEA electronic annotation

Catalysis of the reaction: phylloquinol + a protein with a disulfide bond = phylloquinone + a protein with reduced L-cysteine residues.

Genes annotated directly (1):
- vkorc1 (vitamin K epoxide reductase complex, subunit 1): enables, IEA; IBA

Identifier: GO:0047057
Parent terms: is a oxidoreductase activity, acting on CH or CH2 groups, disulfide as acceptor
